# RP11-739P1.2

Organism: Homo sapiens
Source: miEAA, NPInter mature

microRNAs (1):
hsa-miR-106a-3p
